microRNA set: CD74
Species: Homo sapiens
Database: miEAA, NPInter mature

microRNAs (28):
hsa-miR-100-3p, hsa-miR-1205, hsa-miR-1236-3p, hsa-miR-1293, hsa-miR-135b-3p, hsa-miR-16-1-3p, hsa-miR-188-3p, hsa-miR-1914-3p, hsa-miR-1915-3p, hsa-miR-2110, hsa-miR-24-2-5p, hsa-miR-3115, hsa-miR-3126-3p, hsa-miR-3150a-3p, hsa-miR-3153, hsa-miR-3159, hsa-miR-3175, hsa-miR-3185, hsa-miR-3189-3p, hsa-miR-3199, hsa-miR-363-3p, hsa-miR-4297, hsa-miR-541-3p, hsa-miR-570-3p, hsa-miR-596,
hsa-miR-629-3p, hsa-miR-642a-5p, hsa-miR-658
